# HP_ADRENAL_OVERACTIVITY

Organism: Homo sapiens
Source: MSigDB 2026.2.Hs, Human Phenotype Ontology

Adrenal overactivity

Members (36):
- AIRE (autoimmune regulator)
- ARMC5 (armadillo repeat containing 5)
- ATRX (ATRX chromatin remodeler)
- BRAF (B-Raf proto-oncogene, serine/threonine kinase)
- CDH23 (cadherin related 23)
- CDKN1B (cyclin dependent kinase inhibitor 1B)
- CDKN2A (cyclin dependent kinase inhibitor 2A)
- CDKN2B (cyclin dependent kinase inhibitor 2B)
- CTNNB1 (catenin beta 1)
- CYP11B1 (cytochrome P450 family 11 subfamily B member 1)
- CYP11B2 (cytochrome P450 family 11 subfamily B member 2)
- CYP21A2 (cytochrome P450 family 21 subfamily A member 2)
- GNAS (GNAS complex locus)
- H6PD (hexose-6-phosphate dehydrogenase/glucose 1-dehydrogenase)
- HSD11B1 (hydroxysteroid 11-beta dehydrogenase 1)
- HTR1A (5-hydroxytryptamine receptor 1A)
- KCNJ11 (potassium inwardly rectifying channel subfamily J member 11)
- KDM1A (lysine demethylase 1A)
- MEN1 (menin 1)
- MYT1L (myelin transcription factor 1 like)
- NR3C1 (nuclear receptor subfamily 3 group C member 1)
- PDE11A (phosphodiesterase 11A)
- PDE8B (phosphodiesterase 8B)
- POR (cytochrome p450 oxidoreductase)
- PRKACA (protein kinase cAMP-activated catalytic subunit alpha)
- PRKAR1A (protein kinase cAMP-dependent type I regulatory subunit alpha)
- PRNP (prion protein (Kanno blood group))
- RET (ret proto-oncogene)
- SDHA (succinate dehydrogenase complex flavoprotein subunit A)
- SDHB (succinate dehydrogenase complex iron sulfur subunit B)
- SDHC (succinate dehydrogenase complex subunit C)
- TERT (telomerase reverse transcriptase)
- TP53 (tumor protein p53)
- USP48 (ubiquitin specific peptidase 48)
- USP8 (ubiquitin specific peptidase 8)
- ZNRF3 (zinc and ring finger 3)

Exact source: HP:0002717
